Organism: Homo sapiens
Source: Enrichr library KEA 2015
Set type: substrates of a kinase
Resource: http://amp.pharm.mssm.edu/Enrichr

Genes (12):
- APC (APC regulator of Wnt signaling pathway)
- BID (BH3 interacting domain death agonist)
- CDK5 (cyclin dependent kinase 5)
- CERT1 (ceramide transporter 1)
- CSNK1E (casein kinase 1 epsilon)
- CTNNB1 (catenin beta 1)
- DCLK1 (doublecortin like kinase 1)
- NFATC3 (nuclear factor of activated T cells 3)
- PSEN2 (presenilin 2)
- SLC18A2 (solute carrier family 18 member A2)
- TP53 (tumor protein p53)
- YWHAQ (tyrosine 3-monooxygenase/tryptophan 5-monooxygenase activation protein theta)

Gene list: CSNK1G2
